Organism: Rattus norvegicus
Source: Rat Genome Database disease ontology annotations
Evidence codes: ISO sequence orthology

Genes annotated directly (1):
- Hspg2 (heparan sulfate proteoglycan 2): ISO from ClinVar PMID:11279527

Disease: Kniest Like Dysplasia Lethal
Identifier: DOID:9005084
Synonyms: Arthrosis, flat face, hypotonia, short neck and macrocephaly; lethal Kniest-like syndrome
Parent terms: is a hereditary multiple exostoses; is a polyhydramnios; is a Hyaline Membrane Disease; is a Macrocephaly
